# fructose 6-phosphate metabolic process

Organism: Sus scrofa
Source: Gene Ontology annotations
Aspect: biological process
Evidence codes: IBA biological aspect of ancestor; IEA electronic annotation; ISS sequence or structural similarity

The chemical reactions and pathways involving fructose 6-phosphate, also known as F6P. The D-enantiomer is an important intermediate in glycolysis, gluconeogenesis, and fructose metabolism.

Genes annotated directly (8):
- FBP1 (fructose-bisphosphatase 1): involved in, ISS; IEA
- GFPT1 (glutamine--fructose-6-phosphate transaminase 1): involved in, IBA
- GFPT2 (glutamine-fructose-6-phosphate transaminase 2): involved in, IBA; IEA
- GPI (glucose-6-phosphate isomerase): involved in, IEA
- HK2 (hexokinase 2): involved in, ISS
- PFKL (phosphofructokinase, liver type): involved in, IEA; IBA
- PFKM (phosphofructokinase, muscle): involved in, IEA; IBA
- PFKP (phosphofructokinase, platelet): involved in, IEA; IBA

Further genes annotated to more specific terms (1):
MPI

Identifier: GO:0006002
Synonyms: fructose 6-phosphate metabolism
Parent terms: is a organophosphate metabolic process; is a carbohydrate derivative metabolic process
Child terms with annotated genes: mannose to fructose-6-phosphate catabolic process (1)
